Gene set: Renal Cancer Metastatic
Species: Homo sapiens
Database: Harmonizome dataset DisGeNET Gene-Disease Associations
Link: https://www.disgenet.org/browser/0/1/0/C0919976
Set type: disease
Association: gene-disease associations curated from genetic association studies
Measurement: genetic association by data aggregation from genome-wide association and other genetic association studies

Genes (15):
AKT1, ARR3, CASR, CXADR, CXCR4, FRZB, GJB1, HRAS, IL2, NR1I3, PDCD1, PRKAR1A, SPG7, TRIM13, VEGFA
